Compound: PICLIDENOSON
Species: Homo sapiens
Database: DGIdb

Targets (6):
- ADORA1 (adenosine A1 receptor): agonist; GuideToPharmacology
- ADORA2A (adenosine A2a receptor): agonist; GuideToPharmacology
- ADORA2B (adenosine A2b receptor): agonist; GuideToPharmacology
- ADORA3 (adenosine A3 receptor): agonist; ChEMBL, DTC, GuideToPharmacology, TTD, TdgClinicalTrial
- RXFP1 (relaxin family peptide receptor 1): DTC
- SLC5A7 (solute carrier family 5 member 7): DTC
